Organism: Mus musculus
Source: miEAA, GO Annotations indirect mature

microRNAs (16):
- mmu-miR-1195
- mmu-miR-149-5p
- mmu-miR-1946a
- mmu-miR-298-5p
- mmu-miR-3089-5p
- mmu-miR-455-5p
- mmu-miR-466l-3p
- mmu-miR-5135
- mmu-miR-546
- mmu-miR-665-3p
- mmu-miR-703
- mmu-miR-706
- mmu-miR-709
- mmu-miR-760-5p
- mmu-miR-804
- mmu-miR-876-5p

microRNA set: regulation of meiotic nuclear division (GO:0040020)
